Organism: Homo sapiens
Source: Harmonizome dataset DISEASES Text-mining Gene-Disease Association Evidence Scores
Set type: disease
Association: gene-disease associations from automated text-mining of biomedical literature
Measurement: association by text-mining

Genes (486):
LMNA, PLN, CSRP3, DMD, ACE, MYH6, ADRB1, TNNT2, TTN, SGCD, NPPA, TPM1, RBM20, DNAH8, MYH7, TAFAZZIN, MYBPC3, SCN5A, NPPB, ACTC1, EMD, TNNI3, ALMS1, VCL, TCAP,
CASQ2, MYBPC2, TNF, GJA1, SPIC, CASQ1, CACTIN, RYR2, ATP2A2, LDB3, DSP, CRIP3, CXADR, SGCB, MYOZ2, MYL2, DNAJC19, MYOM2, REN, ANKRD1, LRRC10, NEBL, SRF, DNM2, DOLK,
OPN3, ADRB2, JUP, MYPN, DSG2, CD4, ITGB1BP2, SLC25A6, ADCY2, MYL3, ABCC9, MYOM1, IL6, IGF1, GATA4, GATAD1, BAG3, MMP2, MYLK4, TIMP1, CAV3, TRDN, ACTN2, EDN1, FKRP,
CRP, AKT1, LIMS2, RAVER1, MMP9, GAPDH, TMEM43, ANXA6, OBSCN, MMP1, CS, CHRM2, LIMS3, FHL2, SGCA, DMGDH, UBR5, MYOZ1, PKP2, DAG1, KCNIP2, SOD2, HLA-DOB, EIF1AY, LAMP2,
CTF1, NKX2-5, NEXN, P2RX1, ATP11A, DSC2, TPM3, HRC, CA5B, GPX1, TNC, FHOD3, GNAQ, TBX20, NOS3, HLA-C, EYA4, MDH1, TFAM, CDH2, ADRA2C, TIMP4, MYEF2, SLC8A1, IL1B,
TNNI1, HTRA2, HDAC5, MMP3, ACE2, ELP1, CRYAB, STAT3, ADRA1B, RHOU, MDH2, TGFB1, HLA-DQB1, ILK, ATP2C1, GJA5, MLIP, IL17D, PDLIM3, PRF1, DNAJA3, PPP2R5A, IL10, ATP6V1G2, TIMP3,
EDNRA, C16orf82, MYL11, GPX5, GPX4, CAMK2B, SLC22A5, MYOCD, RBMXL2, JPH2, MYH8, RYR1, FOXD4, ALPK3, ZNF80, COX7A2, SPP1, CYP11B2, MEF2A, APLNR, DAND5, PGM1, GPAA1, LAMA2, ICAM1,
IL2RA, SARDH, BMP10, DNTT, MTOR, ALB, HSPD1, FN1, SMUG1, PPARGC1A, MYH3, UTRN, VASP, ANKRD2, HLA-DQA1, SRSF2, ELAVL2, HLA-DQA2, SACS, MYL12B, CEBPD, GJC1, LIMS1, CASP3, SLC2A12,
KCNJ11, BAX, TFB2M, TIMM17A, CTSD, PIK3C2A, CAMK2D, RHOJ, ERBB4, VCAM1, DES, BTNL9, PRDX3, ACTN1, CCL2, CAVIN4, CD68, PIDD1, CTNNA2, XYLT1, MYOT, HSPB7, JUN, YWHAH, LDHA,
KNG1, FKTN, APEX2, COX7A1, CD34, TPTE, FABP3, MIR146A, WASH7P, WASHC1, CALR, WASH6P, TFB1M, LAMB4, HDLBP, AGTR1, TNFSF8, CPLX4, INS, HLA-DQB3, KCNJ8, TIMP2, SLC25A20, FPGT, GPR50,
PPP1R1A, ADM, KCNA5, SYNE1, OBSL1, KCNJ14, ATG14, LPGAT1, MYH2, KCNQ1, KCNH1, KCNH2, CD79A, CLK1, CTSL, MAPK14, MB, MAPT, PMM2, UCN2, IRX5, DSC3, TXNRD2, HMX2, CREB1,
MOGAT1, B3GAT1, RANBP17, UBE2G1, HLA-DRB1, AGT, IVD, TXN, BNIP3L, HLA-A, MYLK, IL17A, CMC4, TRAPPC9, PHC1, CALM1, IGLV1-50, DECR1, NRG1, CTNNA1, MME, ARHGEF4, MYL12A, SGCG, SIRT1,
HGS, MPI, PNPLA2, ACTA1, LATS2, GRK2, HBD, SDHA, NDUFA5, IRF6, UNC5D, RCE1, TBCD, ZYX, CAT, FASLG, SLC25A4, FBN1, OPA3, AVP, IL2, TNFSF9, FGF16, SDHAF1, TF,
PRKCA, ALG6, ETV3, CD36, MGAM, ANO5, TMOD1, CCN2, ACTB, IPO5, HFE, HTR4, STRN, RTN4, CYP2E1, IGHMBP2, ANXA5, MYBPC1, GLS, RRM2, LMNB1, PDCD1, CALM3, CALM2, EFS,
MRTFA, CMA1, FHOD1, HADHA, APEH, TMPO, ECE1, MAS1, ACADVL, NCOA6, PPARG, DYSF, ACTG1, CD70, MSTN, CXCL12, UCP3, RANGRF, NOXA1, TNFRSF1A, VEGFA, KCNK1, CTNNAL1, MFN1, MYL6,
NPPC, NFATC4, RANBP3, FOXRED1, TNFRSF1B, CD58, LBR, MFAP5, PCMT1, PRL, RAB10, RAC3, BCL2L1, SCARB2, LCK, RPS4Y1, MLC1, RAC1, B2M, NDUFV1, KCNJ4, CAMK2G, LAMA4, IFNA13, SCN2B,
ASXL2, HBB, RPS6KA1, BNIP3, CCR7, ESRRA, TLR3, CLIC2, TLR4, HTR2B, CHURC1, CKM, ERBB2, KRT9, POMT2, MDM4, HSPA4, XYLT2, THBS2, SPARC, AMPD1, RNF112, CCNI, SAR1A, MFN2,
DHX15, PPP3CB, EGLN3, ACSL3, KALRN, RAP2B, DDX3Y, EIF4G1, RAB1B, LOX, PDGFC, ACO2, EIF4A2, KCNJ5, CELF1, F8, PRKD1, DTNB, CAVIN2, PLAT, PNMA2, STC1, SSNA1, EXOC2, NOS2,
ARF3, ADRA1D, NFKBIL1, SPEG, CTLA4, HBEGF, USP9Y, ESRP1, LAMB1, SLC6A2, IRAK1, RBMY1A1, ADAMTS1, KCNJ12, USP5, HSF1, ITPR1, IL12RB1, AKAP1, CAV1, PDLIM5, TSPO, F2, PROM1, TBX5,
DDX3X, CTNNA3, IDS, LIG3, DRD2, WDFY2, FGD1, PSEN2, CD83, CDX2, GSK3B

Set: dilated cardiomyopathy
An intrinsic cardiomyopathy that results in damage to the myocardium causing the heart to pump blood inefficiently.. A form of CARDIAC MUSCLE disease that is characterized by ventricular dilation, VENTRICULAR DYSFUNCTION, and HEART FAILURE. Risk factors include SMOKING; ALCOHOL DRINKING; HYPERTENSION; INFECTION; PREGNANCY; and mutations in the LMNA gene encoding LAMIN TYPE A, a NUCLEAR LAMINA protein.|decreased function of the heart associated with cardiac enlargement and congestive heart failure (Experimental Factor Ontology, EFO_0000407)
